microRNA set: GO0048562 embryonic organ morphogenesis
Species: Homo sapiens
Database: miEAA, miRWalk GO mature

microRNAs (19):
hsa-miR-21-5p, hsa-let-7b-5p, hsa-miR-331-3p, hsa-miR-125b-5p, hsa-miR-19b-1-5p, hsa-miR-615-3p, hsa-miR-16-5p, hsa-miR-34a-5p, hsa-miR-342-5p, hsa-miR-222-3p, hsa-miR-124-3p, hsa-let-7a-5p, hsa-miR-125a-5p, hsa-miR-98-5p, hsa-miR-30a-5p, hsa-miR-155-5p, hsa-miR-1-3p, hsa-miR-186-5p, hsa-miR-26b-5p
